XBP1 (X-box binding protein 1)
Homo sapiens, ChEA3 tissue library, upper GI

Content: genes co-expressed with the factor in samples of this tissue

Co-expressed genes (300):
PGC MUC5AC MUC6 ACER2 CD46 REG1A LRRC15 IGHV4-39 LTF ZXDC PGA3 RP11-48O20.5 KIAA0319L IGHA1 MYO5C IGHV3-43 BPIFB1 ARHGAP30 IGHV3-49 IGLC2 IGHA2 IGHV4-31 IGHV3-11 TXNDC5 JCHAIN
IGHV3-21 C6orf58 IGHM IGHV1-46 IGLV1-44 IGLV1-47 IGHV2-5 IGLV2-11 CH17-224D4.1 IGHV3-20 CCL24 IGHV4-34 IGHV3-53 IGLV3-19 IGLV1-40 IGKV2-28 IGLV2-23 IGHV3-33 IGLV10-54 IGHV1-24 IGHV4-59 IGHV1-18 IGHV4-61 IGKV3-20 IGLV4-69
AC233755.2 IGHV3-30 IGLV1-36 IGLV7-46 IGLV2-14 IGLV2-18 IGLV8-61 IGKV2-30 IGHV4-4 IGHV6-1 IGKV1D-13 IGLV1-41 IGHV1-69-2 IGKV6-21 IGLV3-1 IGHJ3P IGLV4-60 IGHV3-7 IGLV3-10 IGHV5-51 ECPAS IGLC1 IGKV4-1 DEFA6 IGKV1D-39
LYZ IGLV6-57 IGLL5 IGLV5-45 SEC16A IGLV3-21 REG3A IGHV1-58 DEFA5 IGKV3D-20 IGHV3-15 IGLC3 CFB IGHV2-26 IGHV3-72 IGHV3-19 IGLV2-5 OLFM4 IGKV1-16 IGKV1-5 IGLV1-51 SEC61A1 IGKV1-33 RP3-347M6.1 CH17-60O17.5
GKN2 AC136616.2 IGKV3-11 IGKV1-8 RP11-294C11.2 IGKV3-7 TFF1 IGHV3-63 PLCH1 ADH1C IGKV3-15 FER1L6 IGKV3D-11 HDLBP HID1 CH17-212P11.4 IGKV1OR2-108 ACADVL IGLJ3 IGKV2-29 CFAP144P1 IGLV2-8 IGHV3-47 GPR174 PPIAL4A
IGKV1-6 RP11-420H19.3 IGKV2-24 IGLV3-25 PIGR NOVA2 RPS20P24 KDM5D DDX5 POTEB3 STAT6 RUSF1 IGHV3-48 CH17-224D4.2 IGHV2-70 RP11-404O13.4 AC012671.2 HLA-DRB5 IGHV1OR15-4 RP11-361C13.1 AP000275.65 MCL1 IGHV3-42 CEMIP2 PSCA
PRPF19 IGKV1D-42 IGLV1-50 IGHG3 IGHV3OR16-9 IGLV5-37 FAM153A ABCC5 ESRP2 FAM120B FAM30C RYK IGKV6D-41 SEL1L3 IGHV3OR16-12 RP11-241F15.10 RP11-306I1.1 FMO5 IGHV3-38 AC009286.1 IGHV3-62 NPC1 HABP2 AMPD1 MECOM
ATP8B1 TNFSF13 HDAC1 ABCC4 QSOX1 IGHV3-71 IGLV5-48 LRIG1 IGHV7-56 PTPRK FGFR3 IGHG2 CBLIF IGLV3-9 GMDS GPRC5C IGLJ1 EVI2B IGLV3-27 RALGAPA2 COPG1 NFE2L2 IGKV1-12 BTG3P1 FCRL1
SMG1P3 IGHV1-69 CTSD IGKV2D-29 RP11-17E4.1 C11orf86 CRYBB3 IGHV3OR16-8 SEL1L ATP6AP1 AC141272.1 EFCAB14 ZNF841 SYK AC010677.5 SPMIP4 C19orf25 IGHG1 NUP58 CALR PIK3C2G GALNT6 CLDN18 ENTPD6 TECPR2
TMBIM6 AC011330.5 CTNNB1 TFF2 SLC39A14 IVD RP11-371A22.1 ST6GALNAC1 RPS10P20 PRSS54 APP EDDM3CP AC005517.3 RPS4XP23 NPM1P26 TMEM123 SSXP10 RPN1 DENND3 IGHV3-6 NFKBIZ CPD CERT1 CTNND1 CACNA2D3
APOL6 RINT1 PCDHGB9P EEF2 GANAB IGHV1-2 LIPF NFE2L1 WDR6 DLST BHLHA15 ASPH NELFB IGKV2-38 ZCCHC2 ADAM9 IGHV1OR15-9 UBC TCN1 GLUL CTTN CTSE UGGT1 CANX TRPV4
SULT1C2 FAM238B OGT SLC39A7 C16orf86 CXCL9 MYRF SPCS3 KLF3 TMC8 MTND4P19 COL6A3 TRAM1 VSIG2 RP11-330H6.5 FUT9 HNRNPUL2-BSCL2 ZSCAN18 ATP4A MCFD2 FOXQ1 ATP2B4 IGKV1-39 LASP1 U2AF2
